GO term: regulation of cellular response to stress
Species: Bos taurus
Database: Gene Ontology annotations
Description: Any process that modulates the frequency, rate or extent of a cellular response to stress. Cellular response to stress is a change in state or activity of a cell (in terms of movement, secretion, enzyme production, gene expression, etc.) as a result of a stimulus indicating the organism is under stress. The stress is usually, but not necessarily, exogenous (e.g. temperature, humidity, ionizing radiation).
Identifier: GO:0080135
Parent terms: is a regulation of cellular process; is a regulation of response to stress
Regulates: regulates cellular response to stress
Child terms with annotated genes: regulation of DNA repair (123); regulation of DNA damage response, signal transduction by p53 class mediator (24); regulation of stress-activated protein kinase signaling cascade (18); regulation of neuron projection regeneration (12); regulation of cellular response to osmotic stress (5); negative regulation of GDF15-GFRAL signaling pathway (1); regulation of cellular response to heat (3); regulation of cellular response to hypoxia (6); regulation of cellular response to oxidative stress (6); regulation of intrinsic apoptotic signaling pathway in response to DNA damage (15); regulation of telomere maintenance in response to DNA damage (10); regulation of nitrosative stress-induced intrinsic apoptotic signaling pathway (1); regulation of response to endoplasmic reticulum stress (45); regulation of DNA damage checkpoint (5); regulation of SREBP signaling pathway (5)
Aspect: biological process
Evidence codes: IEA electronic annotation

Genes annotated directly: involved in, IEA (6):
- PIAS4 (protein inhibitor of activated STAT 4)
- RTEL1 (regulator of telomere elongation helicase 1)
- MIF (macrophage migration inhibitory factor)
- HAPSTR1 (HUWE1 associated protein modifying stress responses)
- HYOU1 (hypoxia up-regulated 1)
- SLC38A2 (solute carrier family 38 member 2)

Further genes annotated to more specific terms (251):
A0A3Q1LVG5, A0AAA9TIB6, ABL1, ABRAXAS1, ACTB, ACTL6A, ACTR2, AGER, AGR2, AIFM2, AJUBA, AKT1, ALOX5, AMFR, ANKRD1, ARL6IP5, ATAD3A, ATAD5, ATF6, ATF6B, ATP7A, ATR, AUNIP, AXIN2, BABAM1,
BABAM2, BAG6, BKGD, BRCA1, BRCC3, C1QBP, CCDC117, CD44, CD74, CDK9, CDKN2D, CEBPG, CGAS, CHEK1, CHORDC1, CLU, CNTF, COPS3, CREB3, CREBBP, CRY1, CSNK2A1, CYREN, DDAH1, DDIAS,
DDRGK1, DDX5, DEK, DHX9, DYRK1A, EEF1E1, EFHD1, EGFR, EGLN1, EIF2AK2, EIF2AK3, EP300, EPHA4, EPO, ERCC1, ERCC4, ERCC6, ERCC8, ERN1, ERP29, ETAA1, EYA2, EYA3, EYA4, FAM168A,
FAS, FBH1, FGF10, FICD, FIGNL1, FIGNL2, FIRRM, FKBP1B, FOXM1, FUS, G3X6P7, GRN, HDAC10, HDGFL2, HELB, HELQ, HMGA2, HSF1, HSPA5, IER5, IL26, INAVA, ING3, ING4, INO80C,
INPP5F, INSIG1, INSIG2, KAT5, KDM1A, KLHDC10, KLHL15, KMT5A, KMT5B, KMT5C, LETM1, LOC101905399, LPCAT3, LRRK2, MAD2L2, MAGEF1, MAP2K1, MAP2K2, MAP3K20, MAPKAP1, MARCHF7, MBTD1, MBTPS2, MDM2, MICU1,
MMP14, MRGBP, MRNIP, MYC, NACC2, NBN, NBR1, NFE2L2, NFRKB, NPAS2, NR1H2, NR1H3, NUDT16L1, OOEP, PAQR3, PARG, PARK7, PARP1, PARPBP, PCNA, PHKG1, PIK3R1, PLA2R1, PLK1, PMAIP1,
PML, PNKP, POLQ, POT1, PPIA, PPP4C, PPP4R2, PPP4R3A, PPP4R3B, PRKCD, PRKCG, PSMD10, PTGS2, PTN, PTPN1, PTPRS, QARS1, RAD50, RAD51, RAD51AP1, RADX, RFWD3, RIF1, RIOX1, RNF126,
RNF168, RNF169, RNF183, RNF8, RNFT1, RNFT2, RTN4RL1, RUVBL1, RUVBL2, SCARF1, SETD2, SGTA, SHLD1, SHLD3, SIGMAR1, SIK2, SIRT1, SIRT6, SKP2, SLC25A14, SLF1, SLF2, SMYD2, SNAI1, SNAI2,
SPIRE1, SPIRE2, SPRED1, SPRED2, SPRING1, STK24, SVIP, SYVN1, TAOK1, TAOK2, TAOK3, TERF2IP, TEX15, TFPT, TGFB2, THY1, TIGAR, TIMELESS, TMEM161A, TMEM259, TMX1, TP53BP1, TRIM28, TRIM32, TWIST1,
UBQLN1, UBQLN2, UBQLN4, UBXN1, UBXN2A, UCHL3, UFL1, UIMC1, USP1, USP13, USP14, USP19, USP25, VPS72, WAS, WDR48, WDR76, WFS1, WHR1, WRAP53, YEATS4, YY1, ZCWPW1, ZNF365, ZNF385A,
ZNHIT1
